Organism: Saccharomyces cerevisiae S288C
Source: Alliance of Genome Resources disease annotations
Evidence codes: IEA electronic annotation

Associated genes (2):
- VPH1 (H(+)-transporting V0 sector ATPase subunit a): implicated via orthology, IEA based on ATP6V0A4 (Hsa)
- STV1 (H(+)-transporting V0 sector ATPase subunit a): implicated via orthology, IEA based on ATP6V0A4 (Hsa)

Disease: autosomal recessive distal renal tubular acidosis 3 with or without sensorineural hearing loss
A renal tubular transport disease characterized by the failure of the kidney to produce an appropriately acid urine in the presence of systemic metabolic acidosis or after acid loading, due to failure of hydrogen ion secretion or bicarbonate reabsorption in the distal nephron that has material basis in homozygous mutation in the ATP6N1B gene on chromosome 7q34.
Identifier: DOID:0061166
Synonyms: distal renal tubular acidosis 3, autosomal recessive; DRTA3; RENAL TUBULAR ACIDOSIS, DISTAL, 3, WITH OR WITHOUT SENSORINEURAL HEARING LOSS; RTADR
Parent terms: is a autosomal recessive disease; is a sensorineural hearing loss; is a Distal Renal Tubular Acidosis
